# hyperosmotic stress resistance: increased (glucose)

Organism: Saccharomyces cerevisiae S288C
Source: Saccharomyces Genome Database phenotype annotations

Genes whose perturbation gives this phenotype (2):
- TIM18 (Tim18p): null, classical genetics PMID:17922641
- SPT15 (TATA-binding protein): unspecified, classical genetics, tolerant to glucose hyperosmotic stress in liquid growth assays PMID:38748797

Parent terms: is a hyperosmotic stress resistance: increased
